Organism: Mus musculus
Source: miEAA, GO Annotations indirect mature

microRNAs (8):
mmu-miR-148a-3p, mmu-miR-148b-3p, mmu-miR-152-3p, mmu-miR-1894-5p, mmu-miR-1960, mmu-miR-329-3p, mmu-miR-362-3p, mmu-miR-677-5p

microRNA set: regulation of serotonin uptake (GO:0051611)
